# anterior mesenchymal pad of female

Organism: Mus musculus
Source: Alliance of Genome Resources curated wild-type expression
Aspect: anatomical structure

The anterior mesenchymal pad of female (TS:24-TS:27). Three distinct clusters of condensed mesenchyme, centred on the midline of the pelvic urethra develop in the mesenchymal layer of the pelvic urethra of female and can be seen from TS:24 to birth (TS:27). Subdivided into anterior mesenchymal pad of pelvic urethra, dorsal mesenchymal pad of pelvic urethra and ventral mesenchymal pad of pelvic urethra of female. The mesenchymal pads are located where the prostate buds develop in males and are thought to play a role in prostate differentiation. Female mesenchymal pads are smaller and more elongated than those in the male. The pads are visible in haematoxylin and eosin stained tissue and are marked by certain genes; all 3 pads are marked at E17 by Fgf10 mRNA (also present in non-mesenchymal pad mesenchyme) and Scmh1 mRNA specifically marks the ventral mesenchymal pad of pelvic urethra of male/female.

Genes expressed here (2):
- Fgf10 (fibroblast growth factor 10): (TS25, RNA in situ) PMID:21905163
- Rspo1 (R-spondin 1): (TS25, RNA in situ) PMID:21936019

Identifier: EMAPA:36113
Parent terms: part of mesenchymal pad of pelvic urethra of female
